Organism: Danio rerio
Source: Alliance of Genome Resources disease annotations
Evidence codes: IEA electronic annotation

Associated genes (3):
- espnlb (espin like b): implicated via orthology, IEA based on f (Dme)
- espn (espin): implicated via orthology, IEA based on ESPN (Hsa), f (Dme)
- espnla (espin like a): implicated via orthology, IEA based on f (Dme)

Disease: autosomal recessive nonsyndromic deafness 36
An autosomal recessive nonsyndromic deafness that is characterized by prelingual onset and has material basis in mutation in the ESPN gene on chromosome 1p36.
Identifier: DOID:0110494
Synonyms: autosomal recessive deafness 36; autosomal recessive deafness 36, with or without vestibular involvement; autosomal recessive deafness 36, without vestibular involvement; AUTOSOMAL RECESSIVE NONSYNDROMIC HEARING LOSS 36; DFNB36
Parent terms: is a autosomal recessive nonsyndromic deafness
